# T cell, Lymph, Lymphoma

Organism: Mus musculus
Source: CellMarker 2.0
Tissue: Lymph
Condition: Lymphoma

Marker genes (2):
- Il2ra (interleukin 2 receptor, alpha chain): reported as CD25; experiment (PMID 32203142)
- Cd44 (CD44 antigen): experiment (PMID 32203142)

Cell Ontology: CL:0000084
Papers: Existence of reprogrammed lymphoma stem cells in a murine ALCL-like model. Leukemia 2020 (PMID 32203142)
